carbohydrate phosphorylation
Homo sapiens, Harmonizome dataset GO Biological Process Annotations 2015

The process of introducing a phosphate group into a carbohydrate, any organic compound based on the general formula Cx(H2O)y. (Gene Ontology, GO_0046835)

Link: http://amigo.geneontology.org/amigo/term/GO:0046835
Set type: biological process

Genes (24):
- XYLB (xylulokinase)
- KHK (ketohexokinase)
- HK1 (hexokinase 1)
- PFKP (phosphofructokinase, platelet)
- PFKFB4 (6-phosphofructo-2-kinase/fructose-2,6-biphosphatase 4)
- PFKM (phosphofructokinase, muscle)
- GALK2 (galactokinase 2)
- GNPTG (N-acetylglucosamine-1-phosphate transferase subunit gamma)
- NAGK (N-acetylglucosamine kinase)
- PFKFB2 (6-phosphofructo-2-kinase/fructose-2,6-biphosphatase 2)
- PFKL (phosphofructokinase, liver type)
- TKFC (triokinase and FMN cyclase)
- GNE (glucosamine (UDP-N-acetyl)-2-epimerase/N-acetylmannosamine kinase)
- IPPK (inositol-pentakisphosphate 2-kinase)
- GALK1 (galactokinase 1)
- HK2 (hexokinase 2)
- HK3 (hexokinase 3)
- GCK (glucokinase)
- PFKFB1 (6-phosphofructo-2-kinase/fructose-2,6-biphosphatase 1)
- RBKS (ribokinase)
- GNPTAB (N-acetylglucosamine-1-phosphate transferase subunits alpha and beta)
- PFKFB3 (6-phosphofructo-2-kinase/fructose-2,6-biphosphatase 3)
- HKDC1 (hexokinase domain containing 1)
- POMK (protein O-mannose kinase)
